Organism: Danio rerio
Source: FishEnrichr library Phenotype GeneRIF Predicted zscore
Set type: genes predicted for the term from their co-expression with genes already linked to it

Genes (99):
actl6a, ajuba, akap12b, alcamb, amotl2a, apela, arf1, arf5, asb11, bmp2b, bms1, ccnd1, cdc25b, cdc6, cdk2, cdt1, cemip2, chd7, cnot8, crabp2b, ctcf, ctnna1, ddx39ab, dkc1, dld,
dtl, dvl2, efnb2b, elavl1a, ephb4b, esco2, etv4, etv5b, ezh2, fbl, fgf3, fgfr1a, foxa3, foxi1, fzd7a, fzd7b, gar1, gna13b, gpc4, gsc, gspt1l, has2, hcfc1a, hdac1, heatr1,
her1, her7, id1, lft1, med24, metap2b, mych, ncaph, nog1, nucleolin, pard6gb, pnn, pou5f3, prim1, racgap1, rad21a, rarab, rasl11b, rbmx, ror2, ruvbl2, ryk, sae1, sall4, selenoh,
slc43a1a, smad5, smarca4a, smarcc1a, smo, snai1a, snu13b, sox11b, ssrp1a, stm, sulf1, tbxta, tdgf1, tp53, ttk, uhrf1, vangl2, vox, vrtn, wls, wnt11, wnt5b, yap1, ybx1

Set: posterior lateral mesoderm
